GO term: response to oxygen levels
Species: Xenopus tropicalis
Database: Gene Ontology annotations
Description: Any process that results in a change in state or activity of a cell or an organism (in terms of movement, secretion, enzyme production, gene expression, etc.) as a result of a stimulus reflecting the presence, absence, or concentration of oxygen.
Identifier: GO:0070482
Parent terms: is a response to abiotic stimulus
Child terms with annotated genes: response to decreased oxygen levels (20); response to increased oxygen levels (1); cellular response to oxygen levels (8)
Aspect: biological process
Evidence codes: IBA biological aspect of ancestor

Genes annotated directly: involved in, IBA (4):
gucy1a1, gucy1b2, gucy1b1, gucy1a2

Further genes annotated to more specific terms (21):
vegfd plekhn1 vegfb egln3 mmp2 loxl2 epas1 foxo1 fundc1 fam162a alkbh5 hif1a ngb wtip LOC101732341 limd1 vegfa egln1 xgb ddit4 egln2
